Gene list: Max
Species: Homo sapiens
Database: Harmonizome dataset MotifMap Predicted Transcription Factor Targets
Description: MYC associated factor X. The protein encoded by this gene is a member of the basic helix-loop-helix leucine zipper (bHLHZ) family of transcription factors. It is able to form homodimers and heterodimers with other family members, which include Mad, Mxi1 and Myc. Myc is an oncoprotein implicated in cell proliferation, differentiation and apoptosis. The homodimers and heterodimers compete for a common DNA target site (the E box) and rearrangement among these dimer forms provides a complex system of transcriptional regulation. Mutations of this gene have been reported to be associated with hereditary pheochromocytoma. A pseudogene of this gene is located on the long arm of chromosome 7. Alternative splicing results in multiple transcript variants. [provided by RefSeq, Aug 2012] (NCBI Entrez Gene Database, 4149)
Set type: transcription factor
Association: target gene-transcription factor associations predicted using known transcription factor binding site motifs
Measurement: association by computational motif search

Genes (2):
IRF9, USP15
